Simian immunodeficiency virus (F236/SMH4 ISOLATE) (SOOTY MANGABEY): curated Gene Ontology annotations
Source: UniProt-GOA
Evidence codes: ISS sequence or structural similarity

host cell nucleus (cellular component, GO:0042025)
- vpr (Protein Vpr): located in, ISS
